Organism: Homo sapiens
Source: CellMarker 2.0
Tissue: Pancreas
Condition: Pancreatic adenocarcinoma

Marker genes (1):
- CD79A (CD79a molecule): experiment (PMID 33544846)

Cell type: B cell, Pancreas, Pancreatic adenocarcinoma
Cell Ontology: CL:0000236
Papers: SPOTlight: seeded NMF regression to deconvolute spatial transcriptomics spots with single-cell transcriptomes. Nucleic acids research 2021 (PMID 33544846)
